# Stat3 (signal transducer and activator of transcription 3)

Organism: Mus musculus
Source: TransmiR v3, literature

Activated microRNAs (15):
- mmu-mir-130b: HEK 293 T, ChIP, Luciferase reporter assay; PMID 36217202
- mmu-mir-146b: HEK-293T, ChIP; PMID 27780686, 37146099
- mmu-mir-181b: murine myeloid-derived suppressor cells, ChIP; PMID 27430527, 32358019
- mmu-mir-182: PMID 27332731
- mmu-mir-183: PMID 27332731
- mmu-mir-205: PMID 26170952
- mmu-mir-21: Gr1CD11b, ChIP; PMID 27430527, 31078118
- mmu-mir-21a: murine myeloid-derived suppressor cells, ChIP; PMID 32358019
- mmu-mir-21b: murine myeloid-derived suppressor cells, ChIP; PMID 32358019
- mmu-mir-23a: PMID 22318941
- mmu-mir-24-2: PMID 22318941
- mmu-mir-27a: PMID 22318941
- mmu-mir-31: mICc12, ChIP; PMID 28870287
- mmu-mir-7-1: C3H10, ChIP; PMID 31982773
- mmu-mir-96: PMID 27332731

Repressed microRNAs (3):
- mmu-mir-1281: lung, ChIP; PMID 33089914
- mmu-mir-199a-2: myocardium, ChIP; PMID 30426460
- mmu-mir-19b: lung, ChIP; PMID 33089914
